xenopus
Homo sapiens, Harmonizome dataset GeneRIF Biological Term Annotations

Set type: biological term
Association: gene-biological term associations from literature-supported statements describing functions of genes
Measurement: association by literature curation

Genes (79):
CFTR RIC3 PCSK1N SEC23IP SGK3 HTR1A MECP2 ADAM33 ANAPC2 MCM2 CELF1 CDC6 SLC12A1 ELAPOR2 GLRA1 SLC11A2 XRCC5 GLRA2 TMEFF1 EIF4G1 KCNA1 SCNN1B XIAP SLC5A1 SCNN1G
RPS6KA3 GHSR SLC6A4 MIR449A KCNJ2 XRCC6 SAR1A ATR CCNB1 CDK1 PRICKLE1 PKD1 EIF4G2 MCM10 CHRNA7 ZNF10 SLC36A4 SLC4A1 CLCN1 CLMP SLC34A1 TOPBP1 FXYD7 SCN5A INHBB
SLC12A3 WTIP DKK1 SLCO1B3 WNK3 SLC12A5 GABRG2 RLIM CTNNB1 TRPM4 PDE6C TCF7L2 FXYD1 SGK1 DDI2 SLC26A2 SLCO1B1 PARN SCNN1A SYMPK GIPC2 KCNQ1 SLC6A3 PRKAG1 SLC1A3
MIXL1 FGF20 PLK1 BPIFA1
